Organism: Homo sapiens
Source: Enrichr library Orphanet Augmented 2021
Set type: genes associated with a disease
Resource: http://www.orphadata.org/

Genes (101):
- ABCA6 (ATP binding cassette subfamily A member 6)
- ACAP2 (ArfGAP with coiled-coil, ankyrin repeat and PH domains 2)
- AGO3 (argonaute RISC catalytic component 3)
- AKAP13 (A-kinase anchoring protein 13)
- ANKAR (ankyrin and armadillo repeat containing)
- ANKRD12 (ankyrin repeat domain 12)
- ANKRD36BP2 (ankyrin repeat domain 36B pseudogene 2)
- ANKRD44 (ankyrin repeat domain 44)
- AP000769
- ARID4A (AT-rich interaction domain 4A)
- ASH1L (ASH1 like histone lysine methyltransferase)
- ATAD2B (ATPase family AAA domain containing 2B)
- ATM (ATM serine/threonine kinase)
- ATP9B (ATPase phospholipid transporting 9B)
- ATXN7 (ataxin 7)
- BIRC6 (baculoviral IAP repeat containing 6)
- BLTP1 (bridge-like lipid transfer protein family member 1)
- BOD1L1 (biorientation of chromosomes in cell division 1 like 1)
- BRD10 (bromodomain containing 10)
- CENPC (centromere protein C)
- CEP350 (centrosomal protein 350)
- CHD9 (chromodomain helicase DNA binding protein 9)
- CNOT6L (CCR4-NOT transcription complex subunit 6 like)
- DDHD1 (DDHD domain containing 1)
- DENND4A (DENN domain containing 4A)
- DENND4C (DENN domain containing 4C)
- DMXL1 (Dmx like 1)
- EFCAB13 (EF-hand calcium binding domain 13)
- ELK4 (ETS transcription factor ELK4)
- EPS15 (epidermal growth factor receptor pathway substrate 15)
- ERBIN (erbb2 interacting protein)
- EYS (EGF-like photoreceptor maintenance factor)
- FBXL4 (F-box and leucine rich repeat protein 4)
- FRYL (FRY like transcription coactivator)
- GANC (glucosidase alpha, neutral C)
- GCC2 (GRIP and coiled-coil domain containing 2)
- HELB (DNA helicase B)
- HELZ (helicase with zinc finger)
- HERC1 (HECT and RLD domain containing E3 ubiquitin protein ligase family member 1)
- HIPK3 (homeodomain interacting protein kinase 3)
- HOOK3 (hook microtubule tethering protein 3)
- INO80D (INO80 complex subunit D)
- INTS6 (integrator complex subunit 6)
- ITPR1 (inositol 1,4,5-trisphosphate receptor type 1)
- ITPR2 (inositol 1,4,5-trisphosphate receptor type 2)
- ITSN2 (intersectin 2)
- JMJD1C (jumonji domain containing 1C)
- KDM5A (lysine demethylase 5A)
- KMT2C (lysine methyltransferase 2C)
- LNPEP (leucyl and cystinyl aminopeptidase)
- MACF1 (microtubule actin crosslinking factor 1)
- MAN2A1 (mannosidase alpha class 2A member 1)
- MAP3K2 (mitogen-activated protein kinase kinase kinase 2)
- MBNL1 (muscleblind like splicing regulator 1)
- MON2 (MON2 regulator of endosome-to-Golgi trafficking)
- MTMR10 (myotubularin related protein 10)
- MYCBP2 (MYC binding protein 2)
- NIN (ninein)
- NIPBL (NIPBL cohesin loading factor)
- NPAT (nuclear protein, coactivator of histone transcription)
- PHC3 (polyhomeotic homolog 3)
- PHF3 (PHD finger protein 3)
- PIKFYVE (phosphoinositide kinase, FYVE-type zinc finger containing)
- POLK (DNA polymerase kappa)
- RC3H1 (ring finger and CCCH-type domains 1)
- REL (REL proto-oncogene, NF-kB subunit)
- RIC1 (RIC1 partner of RAB6A GEF complex)
- RICTOR (RPTOR independent companion of MTOR complex 2)
- RNF213 (ring finger protein 213)
- ROCK1 (Rho associated coiled-coil containing protein kinase 1)
- SCAF11 (SR-related CTD associated factor 11)
- SETX (senataxin)
- SFT2D2 (SFT2 domain containing 2)
- SHPRH (SNF2 histone linker PHD RING helicase)
- SMG1 (SMG1 nonsense mediated mRNA decay associated PI3K related kinase)
- SMG1P1 (SMG1 pseudogene 1)
- SMG1P3 (SMG1 pseudogene 3)
- SPG11 (SPG11 vesicle trafficking associated, spatacsin)
- TACC1 (transforming acidic coiled-coil containing protein 1)
- TMEM14EP (transmembrane protein 14E, pseudogene)
- TPP2 (tripeptidyl peptidase 2)
- TRIP11 (thyroid hormone receptor interactor 11)
- TRPM7 (transient receptor potential cation channel subfamily M member 7)
- TUT7 (terminal uridylyl transferase 7)
- UBR2 (ubiquitin protein ligase E3 component n-recognin 2)
- USF3 (upstream transcription factor family member 3)
- USP25 (ubiquitin specific peptidase 25)
- USP34 (ubiquitin specific peptidase 34)
- USP8 (ubiquitin specific peptidase 8)
- UTRN (utrophin)
- VCPIP1 (valosin containing protein interacting protein 1)
- VPS13B (vacuolar protein sorting 13 homolog B)
- VPS13C (vacuolar protein sorting 13 homolog C)
- VPS13D (vacuolar protein sorting 13 homolog D)
- WAPL (WAPL cohesin release factor)
- WASHC4 (WASH complex subunit 4)
- WDR7 (WD repeat domain 7)
- XRN1 (5'-3' exoribonuclease 1)
- ZFC3H1 (zinc finger C3H1-type containing)
- ZNF280D (zinc finger protein 280D)
- ZNF407 (zinc finger protein 407)

Gene list: Isolated generalized anhidrosis with normal sweat glands ORPHA:468666
